# Mental retardation epilepsy

Organism: Homo sapiens
Source: Enrichr library Rare Diseases GeneRIF Gene Lists
Set type: genes associated with a disease
Resource: https://www.ncbi.nlm.nih.gov/gene/about-generif

Genes (326):
MBD6, SLC18A3, JMJD1C, BCKDHA, RAB11B, KDM6A, HARS1, SETDB1, SLC45A1, GRIN2B, RNF111, CEP20, GAMT, KCNJ16, FAR1, TBCD, RUBCN, ZSWIM6, KMT2A, DDX3X, PHF6, HIP1, RBFOX1, GABARAP, ATP1A2,
PCDH12, NSDHL, UBE3A, SMARCB1, KCND1, FLNA, KCNQ5, EEF1A2, FLVCR1, WDR62, PHYKPL, ADSL, MSTO1, STXBP1, GRM1, KCNB1, ACP5, KCNJ10, FOXG1, AP4E1, GABRB2, TIMM50, STARD9, CADPS2, SMARCA4,
KCNQ3, NFE2L2, TRMT10A, RELN, KDM2B, CASK, CDKL5, KANSL1, NARS2, ASPM, DPAGT1, ALDH5A1, MED17, TRIT1, SYN1, RNF213, MIR155, RARS2, TSC2, ATP6AP2, GRIA3, SOBP, POLG, SMARCE1, IL6,
FGFR3, PARS2, FBXW11, DEL17Q12, EML1, ANKRD11, BDNF, CDKL4, ATP1A3, AFG2A, SNAP25, P2RY2, DYRK1A, SOD2, EHMT1, ALDH3A2, EXOC6B, EFHC1, SPTAN1, IQSEC2, CACNA2D1, SLC6A11, SCN1B, SLC12A6, OPHN1,
SLC13A5, SRPX2, CHAT, LEPR, KIF5C, GFAP, PNKP, MECP2, ABAT, PIK3R2, SNX14, PIGG, KCNH1, KCND2, PIGN, RUSC2, MBD5, NEB, KIF4A, UBE3B, PPP2R2C, CNTNAP2, ZIC1, NDST1, SCN3A,
RMND1, NONO, CHRNA7, PMM2, MED13L, TBC1D24, DEL15Q11.2, ELP4, SCARB1, HEPACAM, PHOX2A, MYCN, ARFGEF2, KIF11, CNKSR2, EPM2A, TBC1D7, ARHGEF9, ST3GAL3, CHRDL1, PGAP2, PIGC, REST, LMAN2L, NLRP3,
ATP7A, SLC6A8, RPL10, KCNC1, RALGAPA1, ZBTB18, EIF3A, ABCC2, CYP2C19, ENG, ALG13, HNRNPU, HDAC8, BRAT1, FMR1, VAMP2, ARID1A, CLN8, PIGT, MAGI2, SCN2A, SLC6A1, GABPB1, RBBP8, ADAT3,
GRM5, PIGO, SCN1A, VARS2, GCK, SLC35A3, SKI, ADGRG1, GLRB, NKX6-2, MEF2C, ZEB2, CAMK2A, DDHD2, SON, PTCH1, SNIP1, STX1A, UBA5, MIR21, WDR45, TBL1XR1, GRIN1, GABRA3, ST3GAL5,
HUWE1, RFT1, ARX, RAB39B, MAOA, SLC9A6, TUBA1A, PCLO, KCNQ2, SYNGAP1, LMX1B, UFM1, GABRA1, TUBB1, SETD1B, STAG1, EIF2S3, RORB, DIAPH1, LAMA2, CSNK2B, EMX2, DOCK7, SCN8A, CREBBP,
TNK2, CPLX1, SYNJ1, PTEN, SLC1A2, GABRG2, DEL7Q11.23, SMC1A, SUOX, PCDH19, WARS2, ZDHHC9, TRAPPC6B, GGT1, IDS, DEAF1, CRADD, NDP, TCF4, ARL13B, TSEN15, SYT1, NDNF, SYP, PIGA,
MAOB, GMPPB, ARHGEF4, GRIA2, HCN1, RORA, NPAP1, CHD2, MT-TK, BAZ1A, SLC2A1, CYP2C9, GABBR2, NRXN1, NIPBL, SHANK3, ARID1B, DCX, MTOR, GMPPA, MIR146A, KCNA2, SMS, C12orf57, SMARCA2,
WWOX, GPR148, NIPA2, TSC1, CA8, BTK, USF1, MT-ND1, COL4A2, NALCN, QARS, MBOAT7, MED23, DEL15Q13.3, PRRT2, KIF1A, IL1B, STYXL1, L2HGDH, KDM5C, NACC1, PAFAH1B1, EFHC2, PHACTR1, DYNC1H1,
UNC80, P2RY1, GNAO1, ZIC4, CDK5, SLC6A3, ABCB1, MMACHC, PRODH, KCNT1, DEL1P36, SLC4A10, TUBGCP6, HECW2, GRIN2A, CAMK2B, DNM1, YWHAG, CNTN2, NEXMIF, CACNA1A, NTNG1, P2RY4, DNAJC6, IL1A,
PNPO
